# mild cognitive impairment

Organism: Caenorhabditis elegans
Source: Alliance of Genome Resources disease annotations
Evidence codes: IEA electronic annotation

A cognitive disorder that is characterized by objective impairment in cognition with minimal impairment of their capacity to undertake the instrumental activities of daily living.

Associated genes (2):
- T09B4.8 (Alanine--glyoxylate aminotransferase 2, mitochondrial): implicated via orthology, IEA based on AGXT2 (Hsa)
- dat-1 (Sodium-dependent dopamine transporter): implicated via orthology, IEA based on SLC6A3 (Hsa)

Identifier: DOID:0080832
Synonyms: mild cognitive impairments; mild neurocognitive disorder; mild neurocognitive disorders
Parent terms: is a Cognitive Dysfunction
